tubulin binding
Canis lupus familiaris, Gene Ontology annotations

Binding to monomeric or multimeric forms of tubulin, including microtubules.

Identifier: GO:0015631
Parent terms: is a cytoskeletal protein binding
Child terms with annotated genes: microtubule binding (249); alpha-tubulin binding (25); gamma-tubulin binding (19); beta-tubulin binding (27)
Aspect: molecular function
Evidence codes: IBA biological aspect of ancestor; IEA electronic annotation; ISS sequence or structural similarity

Genes annotated directly (5):
- GJA1 (gap junction protein alpha 1): enables, IEA; ISS
- BIRC5 (baculoviral IAP repeat containing 5): enables, ISS
- TPPP2 (tubulin polymerization promoting protein family member 2): enables, IEA; IBA
- IFT81 (intraflagellar transport 81): enables, IEA; IBA
- TPPP3 (tubulin polymerization promoting protein family member 3): enables, IEA; IBA

Genes annotated directly: enables, IEA (34):
- DCTN1 (dynactin subunit 1)
- PRKN (parkin RBR E3 ubiquitin protein ligase)
- EML1 (EMAP like 1)
- RPS3 (ribosomal protein S3)
- CDK5RAP2 (CDK5 regulatory subunit associated protein 2)
- KATNIP (katanin interacting protein)
- TTLL1 (TTL family tubulin polyglutamylase complex subunit L1)
- RITA1 (RBPJ interacting and tubulin associated 1)
- CLIP1 (CAP-Gly domain containing linker protein 1)
- EML2 (EMAP like 2)
- PADI6 (peptidyl arginine deiminase 6)
- DAG1 (dystroglycan 1)
- TPR (translocated promoter region, nuclear basket protein)
- NEFL (neurofilament light chain)
- STMN1 (stathmin 1)
- CLASP1 (cytoplasmic linker associated protein 1)
- PRNP (prion protein)
- NUMA1 (nuclear mitotic apparatus protein 1)
- CKAP5 (cytoskeleton associated protein 5)
- VBP1 (VHL binding protein 1)
- LRRK2 (leucine rich repeat kinase 2)
- MAP2 (microtubule associated protein 2)
- CACYBP (calcyclin binding protein)
- MAP4 (microtubule associated protein 4)
- KIF14 (kinesin family member 14)
- CLASP2 (cytoplasmic linker associated protein 2)
- ATF5 (activating transcription factor 5)
- TBCC (tubulin folding cofactor C)
- CEP135 (centrosomal protein 135)
- DLEC1 (DLEC1 cilia and flagella associated protein)
- STRBP (spermatid perinuclear RNA binding protein)
- PPP1R42 (protein phosphatase 1 regulatory subunit 42)
- MAPT (microtubule associated protein tau)
- MAP1S (microtubule associated protein 1S)

Genes annotated directly: enables, IBA; IEA (15):
- CPAP (centrosome assembly and centriole elongation protein)
- LOC119865728 (stathmin-3-like)
- LOC479047 (tubulin tyrosine ligase-like family, member 13)
- NCALD (neurocalcin delta)
- STMN2 (stathmin 2)
- STMN3 (stathmin 3)
- STMN4 (stathmin 4)
- TBCA (tubulin folding cofactor A)
- TTLL11 (tubulin tyrosine ligase like 11)
- TTLL2 (tubulin tyrosine ligase like 2)
- TTLL4 (tubulin tyrosine ligase like 4)
- TTLL5 (tubulin tyrosine ligase like 5)
- TTLL6 (tubulin tyrosine ligase like 6)
- TTLL7 (tubulin tyrosine ligase like 7)
- TTLL9 (tubulin tyrosine ligase like 9)

Genes annotated directly: enables, IBA (5):
- AGBL1 (AGBL carboxypeptidase 1)
- AGBL2 (AGBL carboxypeptidase 2)
- AGBL5 (AGBL carboxypeptidase 5)
- AGTPBP1 (ATP/GTP binding carboxypeptidase 1)
- STMND1 (stathmin domain containing 1)

Further genes annotated to more specific terms (265):
A0A8I3MHE3, A0A8I3MRE1, A0A8I3N7J8, A0A8I3NPG2, A0A8I3P3I5, A0A8I3P4P5, A0A8I3Q4R6, A0A8I3RTC5, A0A8I3S0P2, ABRAXAS1, ABRAXAS2, ALMS1, APC, APC2, APPL1, ARHGEF2, ARL3, ARL4C, ARL8B, BLOC1S2, BRSK1, C10orf90, CAMSAP1, CAMSAP2, CAMSAP3,
CAPN6, CAV3, CCDC13, CCDC170, CCDC181, CCDC187, CCDC61, CCDC66, CCDC69, CCDC88A, CCDC88B, CCDC88C, CCP110, CCSAP, CCSER2, CCT5, CENPE, CENPF, CENPV, CEP295, CEP350, CEP44, CEP57, CEP57L1, CEP70,
CFAP100, CFAP157, CGN, CLIP2, CLIP3, CLIP4, CRIPT, DCDC1, DCX, DIAPH3, DIP2B, DIXDC1, DLGAP5, DNAI7, DNAL1, DNM1, DNM1L, DNM3, DRC4, DRG1, DST, EFHC1, EML3, EML4, EML5,
EML6, EZR, FAM110C, FAM161A, FES, FHDC1, FMN1, FMN2, FSD1, FTCD, GABARAP, GAPDH, GAS2, GAS2L1, GAS2L2, GAS2L3, GIT1, GJB6, GTSE1, HAUS6, HAUS7, HAUS8, HDAC6, HOOK1, HOOK2,
HOOK3, HSPH1, HTT, IFT54, IFT74, INO80, JAKMIP1, JAKMIP2, JAKMIP3, KATNA1, KATNAL1, KATNAL2, KATNB1, KATNBL1, KIF11, KIF12, KIF13A, KIF13B, KIF15, KIF16B, KIF17, KIF18A, KIF18B, KIF19, KIF1A,
KIF1B, KIF1C, KIF20A, KIF20B, KIF21A, KIF21B, KIF22, KIF23, KIF24, KIF25, KIF26A, KIF26B, KIF27, KIF2A, KIF2B, KIF2C, KIF3A, KIF3B, KIF3C, KIF4A, KIF5A, KIF5B, KIF5C, KIF6, KIF7,
KIF9, KIFC1, KIFC2, KIFC3, KNL1, KRIT1, LOC100682736, LOC100683373, LOC100687713, LOC102152698, LOC102153289, LOC119864915, LOC119868166, LOC119868890, LOC489893, LRPPRC, LUZP1, MACF1, MAP10, MAP1A, MAP1B, MAP6, MAP6D1, MAP7D2, MAP9,
MAPRE1, MAPRE2, MAPRE3, MAST1, MAST2, MID1, MID2, MTCL1, MTCL2, MTUS1, MTUS2, MX1, MX2, NAV3, NDC80, NDE1, NDEL1, NDN, NDRG1, NEDD1, NME8, NUF2, OGG1, OPA1, PACRG,
PEX14, PLK1, POLB, PRC1, PSRC1, QTRT1, RAB11A, RACGAP1, RANBP10, RCC2, REEP1, REEP2, REEP3, REEP4, RGS14, RMDN1, RMDN2, RMDN3, RP1, SACK1D, SAXO1, SAXO2, SAXO6, SETD2, SKA1,
SKA2, SKA3, SMC3, SNCA, SPACA9, SPAG5, SPAG6, SPAG8, SPAST, SPATA4, SPC24, SPEF1, SPIRE1, SPIRE2, SPMIP6, SSNA1, SVBP, SYT11, TBCB, TBCD, TBCE, TBCEL, TERF1, TOGARAM1, TOGARAM2,
TPGS1, TRAPPC14, TRIM54, TUBGCP2, TUBGCP3, TUBGCP4, TUBGCP5, TUBGCP6, UXT, VAPB, WASHC1, WDR90, WHAMM, WIPF3, ZNF207
